Organism: Mus musculus
Source: Alliance of Genome Resources curated wild-type expression
Aspect: anatomical structure

Genes expressed here (1):
- Cdh2 (cadherin 2): (TS23, RNA in situ) PMID:21267068

Structure: C4 annulus fibrosus
Identifier: EMAPA:19427
Parent terms: is a annulus fibrosus; part of C4 intervertebral disc
